Organism: Drosophila melanogaster
Source: Alliance of Genome Resources disease annotations
Further genes annotated only to more specific terms: 873
Evidence codes: IEA electronic annotation

Associated genes (25):
- TkR99D (Tachykinin-like receptor at 99D): implicated via orthology, IEA based on Tacr1 (Rno), Tacr3 (Rno)
- CG30160 (uncharacterized protein): marker via orthology, IEA based on TSPAN8 (Hsa)
- Spn88Eb (Serpin 88Eb): marker via orthology, IEA based on SERPINA5 (Hsa)
- dhd (deadhead): marker via orthology, IEA based on TXN (Hsa)
- Dh44-R1 (Diuretic hormone 44 receptor 1): implicated via orthology, IEA based on Crhr2 (Rno)
- St3 (Sulfotransferase 3): marker via orthology, IEA based on Sult1a1 (Rno)
- Tsp42Eb (Tetraspanin 42Eb): marker via orthology, IEA based on TSPAN8 (Hsa)
- dally (division abnormally delayed): marker via orthology, IEA based on GPC3 (Hsa)
- CG32264 (uncharacterized protein): implicated via orthology, IEA based on PHACTR1 (Hsa)
- Nos (Nitric oxide synthase): marker via orthology, IEA based on Nos1 (Rno)
- ry (rosy): marker via orthology, IEA based on Xdh (Rno)
- Dop1R2 (Dopamine 1-like receptor 2): implicated via orthology, IEA based on Adra1a (Rno)
- TrxT (Thioredoxin T): marker via orthology, IEA based on TXN (Hsa)
- Trx2 (Thioredoxin 2): marker via orthology, IEA based on TXN (Hsa)
- mys (myospheroid): implicated via orthology, IEA based on Itgb3 (Rno)
- CatB (Catalase B): marker via orthology, IEA based on Cat (Rno)
- Adk1 (Adenosine kinase 1): implicated via orthology, IEA based on Adk (Rno)
- CG7497 (uncharacterized protein): implicated via orthology, IEA based on Ptger4 (Rno)
- Cat (Catalase): marker via orthology, IEA based on Cat (Rno)
- dare (defective in the avoidance of repellents): marker via orthology, IEA based on FDXR (Hsa)
- St1 (Sulfotransferase 1): marker via orthology, IEA based on Sult1a1 (Rno)
- CG13473 (uncharacterized protein): marker via orthology, IEA based on TXN (Hsa)
- Adk2 (Adenosine kinase 2): implicated via orthology, IEA based on Adk (Rno)
- Cpr (Cytochrome P450 reductase): marker via orthology, IEA based on Por (Rno)
- CG7560 (uncharacterized protein): implicated via orthology, IEA based on MTHFR (Hsa)

Disease: artery disease
A vascular disease that is located in an artery.
Identifier: DOID:0050828
Synonyms: arterial disease; arterial disorder
Parent terms: is a vascular disease
Child terms with annotated genes: peripheral artery disease (7); retinal arterial tortuosity (2); hypertension (523); Sneddon syndrome (6); arteriosclerosis (388); renal artery disease (3); coronary artery disease (312); carotid artery disease (95); cerebral arterial disease (144); aortic disease (215); pulmonary artery disease (15); Hypotension (3); Arterial Occlusive Diseases (403)
